Organism: Arabidopsis thaliana
Source: Plant Cistrome DAP-seq (O'Malley et al. 2016)
Assay: DAP-seq on native, methylated leaf genomic DNA
Peaks: 6176
Target rule: peak summit from 1,000 bp upstream to 200 bp downstream of the gene start

Genes with a peak near their start (1943):
3BETAHSD/D1, A/N-InvA, A/N-InvB, AAE7, AATP1, ABA2, ABCA3, ABCA6, ABCA7, ABCA8, ABCC10, ABCG16, ABCG20, ABCG23, ABCG35, ABCI16, ABCI20, ABI2, ACAT2, ACD1, ACR8, ACS8, ACT2, ACX2, ACYB-2,
ADF11, ADNT1, AGC1.5, AGD8, AGL71, AGL83, AGL86, AGO1, AGO4, AGP3, AGP4, AGP40, AHG1, AHL1, AHL19, AIP3, AIRP1, AKR4C11, AL7, ALDH3H1, ALDH3I1, ALPHA DOX2, ALS3, AN, ANNAT4,
AOX1B, APC1, APE2, APK2A, APO1, APX3, APX5, ARA-2, ARA12, ARF16, ARO1, ARP2, ARPC1A, ASD2, ASG5, ASHH4, ASHR2, ASIL1, ASN3, AT1G01170, AT1G01180, AT1G01320, AT1G01400, AT1G01453, AT1G01830,
AT1G01840, AT1G01870, AT1G01890, AT1G02470, AT1G02540, AT1G02550, AT1G02670, AT1G02952, AT1G03510, AT1G03670, AT1G04230, AT1G04340, AT1G04500, AT1G04501, AT1G04910, AT1G05270, AT1G05340, AT1G05450, AT1G05510, AT1G05990, AT1G06070, AT1G06265, AT1G06360, AT1G06580, AT1G06645,
AT1G06923, AT1G07080, AT1G07120, AT1G07190, AT1G07450, AT1G07460, AT1G08040, AT1G08125, AT1G08180, AT1G08610, AT1G08790, AT1G08950, AT1G09157, AT1G09500, AT1G09520, AT1G10095, AT1G10320, AT1G10340, AT1G11040, AT1G11050, AT1G11240, AT1G11510, AT1G11520, AT1G11684, AT1G11860,
AT1G12990, AT1G13520, AT1G13605, AT1G13760, AT1G14205, AT1G14549, AT1G14550, AT1G14730, AT1G15175, AT1G15180, AT1G15400, AT1G15410, AT1G15470, AT1G15800, AT1G15810, AT1G15970, AT1G16025, AT1G16310, AT1G16489, AT1G16770, AT1G16905, AT1G17030, AT1G17160, AT1G17790, AT1G17850,
AT1G17860, AT1G17910, AT1G18060, AT1G18850, AT1G18960, AT1G18980, AT1G19010, AT1G19130, AT1G19310, AT1G19320, AT1G19490, AT1G19680, AT1G19690, AT1G19715, AT1G20170, AT1G20180, AT1G20410, AT1G20520, AT1G20530, AT1G21140, AT1G21400, AT1G21660, AT1G21975, AT1G22067, AT1G22660,
AT1G23040, AT1G23052, AT1G23110, AT1G23120, AT1G23220, AT1G23500, AT1G23510, AT1G23560, AT1G23830, AT1G23910, AT1G24060, AT1G24062, AT1G24200, AT1G24480, AT1G25400, AT1G26250, AT1G26320, AT1G26390, AT1G26400, AT1G26430, AT1G26590, AT1G26650, AT1G26730, AT1G26800, AT1G26970,
AT1G27000, AT1G27050, AT1G27090, AT1G27580, AT1G27590, AT1G27700, AT1G28040, AT1G28160, AT1G28280, AT1G28281, AT1G28375, AT1G29000, AT1G29025, AT1G29060, AT1G29100, AT1G29720, AT1G29880, AT1G30070, AT1G30580, AT1G30730, AT1G30750, AT1G30755, AT1G30757, AT1G30910, AT1G31370,
AT1G31390, AT1G31400, AT1G31550, AT1G31670, AT1G31710, AT1G31780, AT1G31790, AT1G32190, AT1G32250, AT1G32470, AT1G32880, AT1G32910, AT1G32920, AT1G33102, AT1G33640, AT1G34030, AT1G34050, AT1G34340, AT1G34420, AT1G34490, AT1G34575, AT1G34580, AT1G35330, AT1G35350, AT1G36060,
AT1G36942, AT1G42980, AT1G43005, AT1G43666, AT1G45243, AT1G47280, AT1G47578, AT1G48280, AT1G48400, AT1G48510, AT1G48970, AT1G49110, AT1G49280, AT1G49350, AT1G49520, AT1G49610, AT1G49740, AT1G49800, AT1G49900, AT1G50070, AT1G50110, AT1G50120, AT1G50180, AT1G50750, AT1G50870,
AT1G51000, AT1G51030, AT1G51840, AT1G52070, AT1G52780, AT1G52820, AT1G52855, AT1G52930, AT1G53325, AT1G53540, AT1G53541, AT1G53542, AT1G53543, AT1G53550, AT1G54050, AT1G54220, AT1G55450, AT1G55460, AT1G55590, AT1G55790, AT1G56045, AT1G56060, AT1G56690, AT1G57565, AT1G58007,
AT1G58037, AT1G58120, AT1G58122, AT1G58225, AT1G58230, AT1G59725, AT1G60240, AT1G60400, AT1G60505, AT1G60750, AT1G61420, AT1G61440, AT1G61450, AT1G61470, AT1G61610, AT1G61688, AT1G61760, AT1G61880, AT1G62070, AT1G62170, AT1G62333, AT1G62420, AT1G62520, AT1G62680, AT1G62978,
AT1G62981, AT1G63100, AT1G63110, AT1G64010, AT1G64020, AT1G64600, AT1G64800, AT1G64920, AT1G65130, AT1G65140, AT1G65170, AT1G65570, AT1G65780, AT1G65907, AT1G66060, AT1G66130, AT1G66290, AT1G66345, AT1G66660, AT1G66920, AT1G66940, AT1G67000, AT1G67020, AT1G67410, AT1G67420,
AT1G67520, AT1G67855, AT1G67856, AT1G68260, AT1G68340, AT1G68350, AT1G68568, AT1G68570, AT1G69210, AT1G69420, AT1G69470, AT1G69630, AT1G69710, AT1G69860, AT1G70030, AT1G70280, AT1G70380, AT1G70470, AT1G70480, AT1G70880, AT1G70900, AT1G70960, AT1G71000, AT1G71910, AT1G71940,
AT1G72290, AT1G72510, AT1G72620, AT1G72790, AT1G72900, AT1G73320, AT1G73340, AT1G73480, AT1G73650, AT1G73750, AT1G73760, AT1G73770, AT1G73810, AT1G73875, AT1G74410, AT1G74448, AT1G74450, AT1G75090, AT1G75150, AT1G75160, AT1G75600, AT1G75960, AT1G76220, AT1G76892, AT1G77682,
AT1G78210, AT1G78400, AT1G78720, AT1G78820, AT1G78940, AT1G78990, AT1G79150, AT1G79630, AT1G79770, AT1G80120, AT1G80150, AT1G80170, AT1G80230, AT1G80245, AT1G80320, AT2G01010, AT2G01023, AT2G01820, AT2G01920, AT2G02570, AT2G02890, AT2G02900, AT2G03250, AT2G03610, AT2G04190,
AT2G04620, AT2G04622, AT2G05360, AT2G05410, AT2G07190, AT2G07213, AT2G09970, AT2G09990, AT2G10450, AT2G10940, AT2G14500, AT2G15770, AT2G16890, AT2G16990, AT2G17740, AT2G17760, AT2G17787, AT2G17920, AT2G18193, AT2G18330, AT2G18360, AT2G18370, AT2G18720, AT2G18721, AT2G18860,
AT2G18920, AT2G18930, AT2G19410, AT2G19630, AT2G20250, AT2G20360, AT2G20590, AT2G20760, AT2G20805, AT2G20970, AT2G21110, AT2G21195, AT2G21220, AT2G21500, AT2G21640, AT2G21760, AT2G21780, AT2G21920, AT2G22460, AT2G22650, AT2G22660, AT2G22760, AT2G23390, AT2G23400, AT2G23690,
AT2G23790, AT2G24340, AT2G24440, AT2G24550, AT2G24650, AT2G25330, AT2G25735, AT2G25737, AT2G26100, AT2G27505, AT2G27670, AT2G28270, AT2G29040, AT2G29250, AT2G29300, AT2G29360, AT2G30505, AT2G30550, AT2G30766, AT2G31335, AT2G31990, AT2G32130, AT2G32190, AT2G32500, AT2G32600,
AT2G33830, AT2G33850, AT2G34030, AT2G34355, AT2G34380, AT2G34480, AT2G34890, AT2G34930, AT2G35430, AT2G35744, AT2G35747, AT2G35750, AT2G36030, AT2G36200, AT2G36430, AT2G36500, AT2G36510, AT2G36570, AT2G36770, AT2G36885, AT2G37050, AT2G37470, AT2G37585, AT2G37600, AT2G38350,
AT2G38390, AT2G38790, AT2G38823, AT2G39445, AT2G39920, AT2G40450, AT2G40480, AT2G41150, AT2G41170, AT2G41250, AT2G41400, AT2G41415, AT2G41473, AT2G41600, AT2G42180, AT2G42190, AT2G42247, AT2G42360, AT2G42370, AT2G42480, AT2G42485, AT2G42520, AT2G42710, AT2G42900, AT2G42910,
AT2G43018, AT2G43240, AT2G43250, AT2G43610, AT2G43700, AT2G43745, AT2G43960, AT2G44010, AT2G44090, AT2G44360, AT2G44390, AT2G44400, AT2G44925, AT2G45040, AT2G45406, AT2G45620, AT2G45720, AT2G45910, AT2G46100, AT2G46170, AT2G46375, AT2G46600, AT3G01190, AT3G01202, AT3G01322,
AT3G01430, AT3G01472, AT3G01513, AT3G02100, AT3G02242, AT3G02590, AT3G03405, AT3G03670, AT3G03845, AT3G03890, AT3G04150, AT3G04180, AT3G04181, AT3G04200, AT3G04310, AT3G04320, AT3G04330, AT3G04560, AT3G05060, AT3G05150, AT3G05400, AT3G05741, AT3G05746, AT3G05858, AT3G06640,
AT3G07115, AT3G07150, AT3G07570, AT3G07730, AT3G07820, AT3G08630, AT3G08670, AT3G08740, AT3G08780, AT3G08790, AT3G09510, AT3G09950, AT3G09960, AT3G10320, AT3G10590, AT3G10750, AT3G10770, AT3G10780, AT3G10910, AT3G10912, AT3G11110, AT3G11150, AT3G11280, AT3G11385, AT3G11560,
AT3G11770, AT3G12420, AT3G12540, AT3G12775, AT3G12850, AT3G13403, AT3G13404, AT3G13432, AT3G13433, AT3G13845, AT3G14160, AT3G14170, AT3G14200, AT3G14250, AT3G14470, AT3G14830, AT3G15040, AT3G15140, AT3G15290, AT3G15534, AT3G15604, AT3G15770, AT3G15909, AT3G15960, AT3G16350,
AT3G16510, AT3G16850, AT3G16851, AT3G17350, AT3G17530, AT3G18120, AT3G18170, AT3G18330, AT3G18530, AT3G18670, AT3G18680, AT3G18779, AT3G18860, AT3G19085, AT3G19235, AT3G19480, AT3G19500, AT3G19508, AT3G19615, AT3G19790, AT3G20200, AT3G20220, AT3G20460, AT3G20690, AT3G20978,
AT3G21310, AT3G21338, AT3G21570, AT3G21781, AT3G21790, AT3G22020, AT3G22150, AT3G22440, AT3G22520, AT3G23350, AT3G23420, AT3G23740, AT3G23750, AT3G23760, AT3G23770, AT3G24517, AT3G24750, AT3G25014, AT3G25221, AT3G25950, AT3G26100, AT3G26140, AT3G26440, AT3G26460, AT3G26539,
AT3G26880, AT3G26890, AT3G27680, AT3G27770, AT3G27831, AT3G27860, AT3G28270, AT3G28510, AT3G28570, AT3G28830, AT3G28956, AT3G29300, AT3G29305, AT3G29310, AT3G30705, AT3G31068, AT3G43750, AT3G43890, AT3G43910, AT3G44006, AT3G44400, AT3G44590, AT3G44780, AT3G45220, AT3G45330,
AT3G45390, AT3G45460, AT3G45530, AT3G45730, AT3G45740, AT3G45760, AT3G46260, AT3G46370, AT3G46630, AT3G46770, AT3G46870, AT3G46890, AT3G46901, AT3G47180, AT3G47660, AT3G48020, AT3G48070, AT3G48180, AT3G48209, AT3G48390, AT3G48450, AT3G48790, AT3G48860, AT3G49051, AT3G49055,
AT3G49440, AT3G49610, AT3G49725, AT3G49960, AT3G50030, AT3G50210, AT3G50640, AT3G50674, AT3G50690, AT3G50695, AT3G50910, AT3G51090, AT3G51265, AT3G51270, AT3G51320, AT3G51325, AT3G51360, AT3G51670, AT3G51730, AT3G51915, AT3G51930, AT3G51980, AT3G51990, AT3G52345, AT3G52350,
AT3G52605, AT3G53490, AT3G53550, AT3G53820, AT3G53930, AT3G53940, AT3G54000, AT3G54410, AT3G54440, AT3G54450, AT3G56230, AT3G56250, AT3G56350, AT3G56360, AT3G56408, AT3G56480, AT3G56510, AT3G56740, AT3G57250, AT3G57680, AT3G57790, AT3G57950, AT3G57960, AT3G58020, AT3G58210,
AT3G58220, AT3G58420, AT3G58440, AT3G58450, AT3G58570, AT3G58820, AT3G58877, AT3G59170, AT3G59240, AT3G59765, AT3G59840, AT3G59850, AT3G59950, AT3G60050, AT3G60070, AT3G60075, AT3G60080, AT3G60090, AT3G60110, AT3G60480, AT3G60490, AT3G60560, AT3G60670, AT3G60760, AT3G60770,
AT3G60780, AT3G61035, AT3G61260, AT3G61290, AT3G61300, AT3G61930, AT3G62270, AT3G62590, AT3G62730, AT3G62735, AT3G62988, AT3G62990, AT3G63270, AT3G63290, AT3G63360, AT3G63480, AT4G00170, AT4G00560, AT4G00780, AT4G01030, AT4G01245, AT4G01380, AT4G01400, AT4G01410, AT4G01610,
AT4G01760, AT4G01935, AT4G01985, AT4G02000, AT4G02541, AT4G02760, AT4G03020, AT4G03200, AT4G03290, AT4G03370, AT4G03630, AT4G04090, AT4G04980, AT4G05240, AT4G05260, AT4G05265, AT4G05270, AT4G05380, AT4G05430, AT4G05494, AT4G05497, AT4G07670, AT4G08730, AT4G08740, AT4G08895,
AT4G09100, AT4G09110, AT4G09120, AT4G09130, AT4G09440, AT4G09940, AT4G09970, AT4G10265, AT4G10270, AT4G10360, AT4G10420, AT4G10596, AT4G10820, AT4G10955, AT4G11670, AT4G11700, AT4G11910, AT4G12065, AT4G12170, AT4G12270, AT4G12410, AT4G12940, AT4G13100, AT4G13180, AT4G13220,
AT4G13530, AT4G13820, AT4G13840, AT4G14225, AT4G14276, AT4G14310, AT4G14315, AT4G14480, AT4G14530, AT4G14930, AT4G14990, AT4G15040, AT4G15150, AT4G16030, AT4G16050, AT4G16220, AT4G16355, AT4G16720, AT4G16920, AT4G17260, AT4G17420, AT4G17713, AT4G17830, AT4G17840, AT4G17940,
AT4G18340, AT4G18450, AT4G18920, AT4G19200, AT4G19580, AT4G19610, AT4G19730, AT4G20330, AT4G20340, AT4G20790, AT4G21260, AT4G21445, AT4G22265, AT4G23330, AT4G23580, AT4G23930, AT4G24070, AT4G24100, AT4G24300, AT4G24320, AT4G24440, AT4G25160, AT4G25390, AT4G25580, AT4G25845,
AT4G26820, AT4G26880, AT4G27050, AT4G27395, AT4G28020, AT4G28330, AT4G28340, AT4G28430, AT4G29030, AT4G29450, AT4G29550, AT4G29560, AT4G29570, AT4G29580, AT4G29620, AT4G29630, AT4G29640, AT4G29710, AT4G30030, AT4G30050, AT4G30310, AT4G30410, AT4G30650, AT4G30872, AT4G30940,
AT4G31070, AT4G31240, AT4G31248, AT4G31330, AT4G31460, AT4G31510, AT4G31620, AT4G31805, AT4G32342, AT4G32378, AT4G32380, AT4G32440, AT4G32785, AT4G32790, AT4G32960, AT4G32970, AT4G33150, AT4G33280, AT4G33467, AT4G33720, AT4G33860, AT4G33970, AT4G33980, AT4G34330, AT4G34380,
AT4G34770, AT4G34930, AT4G35030, AT4G35670, AT4G35720, AT4G35850, AT4G36420, AT4G36610, AT4G36700, AT4G36790, AT4G36945, AT4G36988, AT4G37409, AT4G37860, AT4G37900, AT4G38060, AT4G38070, AT4G38300, AT4G38552, AT4G38560, AT4G38870, AT4G39020, AT4G39345, AT4G39670, AT4G39672,
AT4G39780, AT4G39810, AT5G01150, AT5G02385, AT5G02550, AT5G02570, AT5G03450, AT5G03452, AT5G03580, AT5G03590, AT5G03820, AT5G03830, AT5G04000, AT5G04030, AT5G05050, AT5G05510, AT5G05520, AT5G05750, AT5G05790, AT5G05795, AT5G05880, AT5G05910, AT5G06120, AT5G07090, AT5G07600,
AT5G07610, AT5G07625, AT5G07630, AT5G07710, AT5G07870, AT5G08430, AT5G08480, AT5G09480, AT5G09560, AT5G09620, AT5G09655, AT5G09770, AT5G10210, AT5G10525, AT5G10770, AT5G10946, AT5G11620, AT5G11840, AT5G11870, AT5G11930, AT5G12960, AT5G13760, AT5G13810, AT5G14210, AT5G14602,
AT5G14990, AT5G15190, AT5G15220, AT5G15802, AT5G15845, AT5G16110, AT5G16210, AT5G16360, AT5G16420, AT5G16453, AT5G17110, AT5G17130, AT5G17350, AT5G17730, AT5G18450, AT5G18640, AT5G18661, AT5G18755, AT5G18850, AT5G18910, AT5G18920, AT5G19095, AT5G19170, AT5G19440, AT5G19870,
AT5G20440, AT5G20670, AT5G20790, AT5G20950, AT5G21005, AT5G22190, AT5G22355, AT5G22460, AT5G23170, AT5G23520, AT5G23710, AT5G24000, AT5G24010, AT5G24040, AT5G24080, AT5G24350, AT5G24750, AT5G24810, AT5G24820, AT5G24940, AT5G25102, AT5G25320, AT5G25420, AT5G25430, AT5G25530,
AT5G25590, AT5G25820, AT5G25930, AT5G26080, AT5G26100, AT5G26114, AT5G26130, AT5G26270, AT5G26300, AT5G26320, AT5G27460, AT5G27470, AT5G27945, AT5G27980, AT5G28320, AT5G28960, AT5G33370, AT5G35320, AT5G35450, AT5G35510, AT5G35660, AT5G35950, AT5G36260, AT5G37040, AT5G37140,
AT5G37200, AT5G37210, AT5G37220, AT5G37970, AT5G38250, AT5G38386, AT5G38390, AT5G38610, AT5G39240, AT5G39390, AT5G41614, AT5G41890, AT5G42050, AT5G42070, AT5G42203, AT5G42290, AT5G42410, AT5G42490, AT5G42655, AT5G42850, AT5G42895, AT5G43520, AT5G44375, AT5G44400, AT5G44550,
AT5G44630, AT5G44710, AT5G44960, AT5G45200, AT5G45320, AT5G45630, AT5G46100, AT5G46105, AT5G46300, AT5G46490, AT5G46600, AT5G47190, AT5G47210, AT5G47306, AT5G47440, AT5G47700, AT5G47710, AT5G48510, AT5G48690, AT5G48710, AT5G49100, AT5G49110, AT5G49350, AT5G49525, AT5G49760,
AT5G49900, AT5G50000, AT5G51110, AT5G51140, AT5G51260, AT5G51510, AT5G51880, AT5G52220, AT5G52270, AT5G52330, AT5G52420, AT5G52480, AT5G52490, AT5G52620, AT5G52780, AT5G52930, AT5G53490, AT5G53540, AT5G53635, AT5G53770, AT5G53960, AT5G54062, AT5G54130, AT5G54585, AT5G54860,
AT5G54865, AT5G54870, AT5G55055, AT5G55060, AT5G55180, AT5G55840, AT5G55950, AT5G56369, AT5G56520, AT5G57060, AT5G57310, AT5G57345, AT5G57510, AT5G57720, AT5G57730, AT5G57770, AT5G58412, AT5G58570, AT5G58575, AT5G58790, AT5G58840, AT5G59020, AT5G59050, AT5G59055, AT5G59540,
AT5G60060, AT5G60070, AT5G60080, AT5G60260, AT5G60520, AT5G60710, AT5G60730, AT5G61360, AT5G61370, AT5G61390, AT5G61400, AT5G61630, AT5G61890, AT5G61990, AT5G62030, AT5G62065, AT5G62400, AT5G62800, AT5G63190, AT5G64110, AT5G64120, AT5G64780, AT5G64980, AT5G65120, AT5G65130,
AT5G65205, AT5G65207, AT5G65305, AT5G65360, AT5G65370, AT5G65533, AT5G65535, AT5G65540, AT5G65687, AT5G66070, AT5G66790, AT5G67140, AT5G67220, AT5G67410, AT5G67540, AT5G67640, ATBETAFRUCT4, ATCRT1, ATL1F, ATL8, AtS40-3, ATTPPA, AUD1, B73, BAG1,
BAG2, BAP2, BBD1, BBX32, BBX9, BCAT-2, BCS1, BEH4, BETA-OHASE 1, BGAL17, BGLU46, BHLH100, BHLH101, BIP3, BLH11, BLH3, BOR4, BOR5, BPA1, BPEp, BPM5, BPS1, BRH1, BSK3, BSK4,
BUB3.2, BZIP61, bZIP75, C/VIF1, C/VIF2, C2, CA2, CAB3, CAD5, CAL, CASP5, CAX11, CB5-C, CBL7, CBSX3, CCH, CCL, CDC20.1, CDC25, CDC48B, CDKC;1, CEL5, CEN2, CEP1, CGR3,
ChiC, CHLM, CHX14, CIP4, CKL13, CKS, CLE10, CLE26, CLE9, CLL1, CLPR4, CNGC16, CNGC8, COBL10, cpHsc70-2, CPK18, CPK29, cPT5, CRF8, CRK13, CRK36, CRK41, CSLB01, CUL3, CVL1,
CYC1BAT, CYCD1;1, CYCP4;1, CYP704B1, CYP706A7, CYP709B2, CYP710A1, CYP711A1, CYP718, CYP71A15, CYP71B9, CYP722A1, CYP76C2, CYP78A6, CYP79C1, CYP81D11, CYP86C2, CYP86C3, CYP93D1, CYP94B3, CYP96A1, CYP96A2, CYP96A5, CYP97A3, CYSC1,
DABB1, DAD1, DAZ1, DAZ2, DBE1, DBR1, DCAF1, DEG2, DES-1-LIKE, DFO, DG1, DGAT3, DGD1, DIN10, DJ1A, DJ1B, DOGT1, DOT1, DOX1, DPB, DPD1, DPE1, DREB19, DRM2, DRT112,
DSEL, DUF2, DXR, EBS3, EC1.2, EC1.3, ECHIA, EDA1, EDA36, EIR1, ELM1, EMB1270, emb1381, EMB1467, emb1513, emb1644, EMB1895, emb2410, EMB2423, emb2731, emb2742, EMB2758, EMB3135, EMS1, ENA,
ENO1, ENODL22, ENODL9, ERD15, ERL1, ERO1, ESP, ETP1, EXO70A3, EXO70C1, EXO70H7, EXPA10, EXPA21, EXPA8, EXPB2, FAB1B, FACT, FAD6, FAP3, FAR1, FH3, FHY1, FIP2, FLS2, FLS5,
FOLB2, FPF1, FRO5, FRS1, FtsHi1, G18F, G3Pp2, G6PD2, GA2, GAD5, GAE5, GAMT1, GATA19, GATA23, GATA3, GAUT14, GCL2, GER1, GGP3, GH9B13, GL2, GLIP1, GLR2.2, GLTP1, GNA1,
GolS1, GPAT6, GRH1, GRP19, GRXS13, GSTF12, GSTF7, GSTU14, GSTU7, GTE3, GTR2, GUT15, HA4, HA8, HAL3A, HAM1, HAOX2, HB-1, HB-12, HB16, HB2, HBT, HCF173, HCF243, HDG7,
HEMA3, HEMB1, hemf2, HEMG2, HEN4, HIR1, HIR2, HIS1-3, HMA2, HMGB1, HO4, HOG1, HSF4, HSFA3, HSL1, HTB9, HUB2, HYR1, IAA10, IAA18, IAA29, ICDH, ICK1, ICME-LIKE2, IDA,
IDD2, IDH-IV, IDL1, ILL2, IRT3, IRX14-L, ISA1, J20, JP630, KCO2, KCS21, KCS6, KLCR1, KPL, KRP6, KT1, KT5, LAC10, LBD20, LCR54, LCR63, LCR76, LHCA2, LHCB2.2, LHCB2.3,
LIN2, LKP2, LOG5, LPAT5, LpxD1, LSMT-L, LTPG1, MAP2B, MAP65-2, MAP70-4, MAPKKK16, MBD11, MC6, MC9, MCCA, MEB1, MEE18, MEE26, MEE44, MEE47, MEE66, MEE8, MEF1, MEF20, MES10,
MGD1, MGT3, MIF3, MIOX2, MIR156h, MIR158a, MIR158b, MIR164c, MIR167c, MIR169a, MIR169b, MIR172e, MIR416, MIR418, MIR822, MIR847, MLP-300B, mMDH2, MOS6, MSL4, MSRB7, MSS1, MTP11, MYB14, MYB16,
MYB49, MYB67, MYB74, MYB85, MYC3, NAC006, NAC010, NAC012, NAC048, NAC052, NAC070, NAC073, NAC074, NACA5, NADK1, NAMT1, NAS2, NDA2, NEK4, NF-YA8, NF-YB11, NF-YB3, NF-YB5, NHL25, NHX6,
NIC2, NIC3, NIP1;2, NMT1, NOP10, NOXY2, NPC1, NPC4, NPR3, NPR4, NQR, NRT1.7, NTL, NUDT10, OBP4, OFP1, OFP17, OFP4, OPR2, OPT5, ORP4B, OSM34, OTP86, PAB1, PAB7,
PAO2, PAP1, PAP17, PAP28, PARP1, PBS1, PCB2, PCL1, PCR1, pde194, PDE337, PDIL2-2, PDK1, PDLP8, PERK14, PES2, PFC1, PFK7, PGAZAT, PGIP1, PHOT1, PHS1, PHT1;2, PHT1;8, PHT3;2,
PHT4;2, PIN1, PIPK11, PKDM7D, PLP6, PMSR1, PMT1, PMT2, PnsB1, POP1, PP2AA2, PPa5, PPH, PPR336, PQL3, PR4, PRA8, PRK, PRN, PROT1, PRP2, PRR5, PRX52, PRXCA, PSAE-2,
PSAF, PSF2, PSK6, PSRP4, PSY1, PTAC16, PTAC18, PTEN1, PTR5, PUB19, PUB9, PUM22, PUP6, PYD4, PYL3, RAB1A, RABB1C, RAD9, RALFL19, RALFL20, RALFL22, RALFL32, RAP, RAV1, RBL4,
RBOHB, RCAR1, RD19, RD28, RDM4, RDUF1, RFC1, RFL1, RGLG3, RGP3, RGXT3, RHL41, RIC5, RKD2, RKD4, RLM1, RLP20, RLP23, RLP24, RLP36, RLP47, RLP48, RLP50, RLP55, RNS3,
ROP1, ROPGEF3, ROPGEF8, ROPGEF9, RPB5E, RPL, RPL18, RPL24A, RPN12b, RPS15, RR13, RR20, RSW10, RTFL13, RTM3, RUG3, RUP1, RUS3, SAG18, SAG21, SAL1, SAL2, SAP10, SAUR19, SBT4.13,
SBTI1.1, SCP2, scpl29, scpl36, SCRL27, SDG4, SDH1-2, SDH2-1, SDP1, SDR4, SDRB, SEC15A, SERAT1;1, SERAT2;1, SHD, SHH1, SIB1, SIP1, SIP2, SIP4, SK13, SK42, SKIP1, sks14, SLAH1,
SLK2, SLY2, SMC2, SmD3, SNC1, SNOR105, SNRK2-8, SNRK2.5, SP1L5, SPK1, SPL3, SPPL5, SPT, SQS2, SRP2, SSP5, STN1, STN7, STO, STP12, STP6, SULTR4;2, SWEET2, SYP131, SYP21,
SYP73, SYTC, TASIR-ARF, TAT7, TBL13, TBL43, TBP1, TH1, THH1, Tic62, TIM17-1, TIM23-3, TIM44-2, TIR1, TMAC2, TOP1BETA, TOPP9, TPR1, TPR13, TPR7, TPS02, TPS04, TPS10, TRFL4, TRH1,
TRM23, TRM34, TRM6, TRXF2, TSD2, TTL3, TYRDC, U6-29, UBC36, UBQ10, UBQ13, UCH2, UCH3, UF3GT, UGE1, UGE5, UGLYAH, UGT71C2, UGT71C5, UGT73B2, UGT73B3, UGT73B4, UGT74B1, UGT76C1, UGT87A2,
UMAMIT20, UMAMIT36, UMAMIT37, UNE1, UNE14, UNE17, UPS1, UXS1, UXS3, UXS5, VAG2, VAMP727, VEL1, VIM1, VPS24.1, VPS60.1, VSR5, WAK3, WAK5, WAKL5, WAVH2, WIH2, WRKY32, WRKY47, WRKY58,
WRKY62, WRKY64, WRKY75, WRNEXO, XERO1, XND1, XTH17, XTH18, XTH19, XTH2, XTR6, YLS9, YSL2, YSL3, YSL6, YSL7, YUC10, ZF3

Regulon: NAC038 binding targets
Family: NAC
Product: NAC domain containing protein 38
GEO sample: GSM1925546
